enzyme-linked receptor protein signaling pathway
Gallus gallus, Gene Ontology annotations

The series of molecular signals initiated by an extracellular ligand binding to a receptor on the surface of the target cell, where the receptor possesses catalytic activity or is closely associated with an enzyme such as a protein kinase, and ending with the regulation of a downstream cellular process, e.g. transcription.

Identifier: GO:0007167
Synonyms: enzyme linked receptor protein signaling pathway; enzyme linked receptor protein signalling pathway
Parent terms: is a cell surface receptor signaling pathway
Child terms with annotated genes: receptor guanylyl cyclase signaling pathway (8); cell surface receptor protein tyrosine kinase signaling pathway (244); cell surface receptor protein serine/threonine kinase signaling pathway (106); leukemia inhibitory factor signaling pathway (6)
Aspect: biological process
Further genes annotated only to more specific terms: 352
Evidence codes: IBA biological aspect of ancestor; IEA electronic annotation

Genes annotated directly: involved in, IBA (6):
A0A8V0YM76, CNKSR1, CNKSR2, CNKSR3, CRK, IPCEF1

Genes annotated directly: involved in, IEA (5):
DOK7, FARP1, LRP4, MUSK, RAC1
